Organism: Homo sapiens
Source: Enrichr library ENCODE TF ChIP-seq 2015
Set type: target genes near binding peaks of a transcription factor in ChIP experiments
Resource: http://genome.ucsc.edu/ENCODE/downloads.html

Genes (1999):
AAGAB, AAR2, AARS2, AASDH, AATF, ABCA17P, ABCD2, ABCD3, ABHD13, ABHD15, ABHD17C, ABHD18, ABHD6, ABITRAM, ABRACL, ACAD10, ACADS, ACADSB, ACAT1, ACBD6, ACOT13, ACOX1, ACOX3, ACP2, ACP6,
ACTRT3, ACVR2A, ACVR2B, ADAM17, ADAT2, ADGRA3, ADGRF3, ADGRG5, ADPRM, ADSL, AFG1L, AFG2A, AFG2B, AFMID, AFTPH, AGA, AGMAT, AGO1, AGO3, AGPAT4, AGPS, AIG1, AIM2, AIP, AK2,
AKAP1, AKAP17A, AKAP8L, ALDH3A2, ALDH4A1, ALDH6A1, ALG10B, ALG12, ALG5, ALG8, ALKBH1, ALKBH3, AMDHD2, AMPD2, ANAPC10, ANAPC2, ANGPTL6, ANKFY1, ANKHD1, ANKHD1-EIF4EBP3, ANKRD34A, ANKRD46, ANKRD49, ANKRD52, ANKS1A,
ANKS3, ANKS6, ANO8, ANTKMT, ANXA11, ANXA5, AP1AR, AP1S1, AP1S3, AP2A2, AP3B1, AP5S1, APBA3, APBB3, APEH, APEX1, APMAP, APOBEC4, APPL2, APRT, APTX, AQR, ARFGAP1, ARFGAP2, ARFGEF2,
ARFIP1, ARFIP2, ARHGAP15, ARHGAP30, ARHGDIB, ARL10, ARL2, ARL2-SNX15, ARL5B, ARL8A, ARMC7, ARPC1A, ASB1, ASB8, ASCC3, ASPM, ASPSCR1, ATAD5, ATG101, ATL3, ATOX1, ATP11A, ATP11B, ATP5MK, ATP6V0B,
ATP6V0E2, ATP6V1C1, ATP9B, ATRN, ATRX, ATXN1L, ATXN7, AUH, AURKAIP1, AUTS2, AVEN, AVL9, B3GAT3, B3GNT2, B9D2, BAG4, BATF, BAX, BAZ1B, BBS1, BBS4, BBS7, BBS9, BCAT2, BCKDHA,
BCKDK, BCL11A, BCL2L13, BCL6, BCL9, BCLAF1, BCS1L, BDNF-AS, BEND3, BHLHE41, BIRC2, BLMH, BLOC1S6, BMS1P4, BOLA3, BOLA3-DT, BORCS6, BPNT1, BRAP, BRD8, BRIP1, BRMS1L, BRPF1, BSCL2, BSG,
BST2, BTF3L4, BTK, BUB1, BUB1B, BUD23, C11ORF48, C11orf65, C12orf42, C12orf60, C17orf100, C17orf75, C18orf32, C19orf38, C1D, C1orf216, C1orf50, C1orf56, C1QBP, C1RL, C20orf96, C21orf91, C22orf39, C2orf69, C3orf62,
C5orf34, C6orf89, C8orf82, C9orf85, CA5B, CAAP1, CABYR, CAD, CALCOCO1, CALM1, CAMK1D, CAMK4, CAMSAP1, CARS1, CASD1, CASP4, CASTOR3P, CATSPERG, CBFA2T3, CBR4, CBX1, CBX4, CCAR1, CCDC13, CCDC138,
CCDC14, CCDC163, CCDC171, CCDC174, CCDC25, CCDC32, CCDC57, CCDC6, CCDC61, CCDC85C, CCDC9, CCNB1, CCNB1IP1, CCNB2, CCNI, CCNL2, CCNT1, CCNYL1, CCT5, CD200, CD244, CD68, CD79B, CDADC1, CDC23,
CDC25A, CDC25C, CDC40, CDC42BPG, CDC42SE1, CDC7, CDCA5, CDCA8, CDIPT, CDK1, CDK12, CDK19, CDK2AP2, CDK4, CDK5RAP2, CDK7, CDKN1A, CDKN2AIP, CDPF1, CELF1, CELSR3, CENPK, CENPM, CENPO, CENPU,
CEP162, CEP170, CEP192, CEP20, CEP290, CEP41, CEP55, CEP78, CEP97, CERCAM, CERS6, CES2, CFAP20, CFAP263, CFAP61, CFAP69, CHCHD1, CHD3, CHD8, CHDH, CHM, CHMP2B, CIAO2B, CIP2A, CKS2,
CLCN3, CLCN6, CLCN7, CLIP2, CLP1, CLTA, CNOT1, CNOT10, CNOT2, CNOT6, CNPY4, CNR1, CNST, COA1, COG1, COG3, COG8, COMMD6, COMMD8, COPG2, COPS3, COPS6, COPS7B, COPS9, COQ10B,
COQ8B, CORO1B, CORO7, CORO7-PAM16, COX10, COX11, COX17, COX5B, COXFA4, CPEB2, CPEB3, CPEB4, CPS1, CPSF3, CPSF4, CR1L, CR2, CREBL2, CRK, CRLF2, CRTC3, CSNK1G3, CSPP1, CSRNP2, CSRP1,
CSTF2T, CTH, CTNNB1, CTNNBIP1, CTSA, CTTN, CTU2, CUTA, CWC22, CWF19L1, CXCL8, CXXC4, CYB561D1, CYB561D2, CYB5R5, CYBB, CYBRD1, CYFIP2, CYP4V2, CYP51A1, CYTH4, DCAF16, DCDC1, DCP1A, DCP1B,
DCP2, DCPH1, DCTPP1, DCUN1D5, DDA1, DDB1, DDHD1, DDHD2, DDX10, DDX20, DDX21, DDX23, DDX42, DDX50, DDX54, DDX55, DELE1, DEMA1, DENND10, DENND10P1, DENND1B, DENND1C, DENND5B, DENND6B, DEPDC1,
DEPDC5, DGKH, DGUOK, DHDDS, DHODH, DHRS4, DHRSX, DHTKD1, DHX34, DHX38, DIAPH3, DICER1, DLG4, DLGAP1-AS1, DMWD, DNAAF8, DNAJA3, DNAJC18, DNAJC19, DNAJC2, DNAJC24, DNAJC27, DNAJC27-AS1, DNAJC28, DNAJC30,
DNAJC9-AS1, DNAL1, DNASE2, DOCK4, DOCK7, DOK2, DPH1, DPH5, DPH6, DPH7, DPP7, DPY30, DRG1, DSCC1, DSTN, DSTYK, DTL, DTWD1, DTWD2, DTX3L, DTYMK, DUS1L, DUS2, DUSP18, DYNC1LI1,
DYNC1LI2, DYNC2I1, E2F7, EBI3, EBLN3P, ECHDC2, ECI1, EDC3, EDN1, EEF1B2, EEF1D, EEIG1, EEIG2, EEPD1, EFCAB11, EFCAB7, EFHC1, EFHD1, EFHD2, EFNA4, EI24, EID3, EIF1B, EIF2AK4, EIF2B1,
EIF2B3, EIF2S1, EIF3I, EIF3L, EIF4A3, EIF4EBP2, EIF6, EIPR1, ELF4, ELL3, ELOB, ELOC, ELOF1, ELP1, EMC1, EMC2, EMG1, ENDOD1, ENDOG, ENO1-AS1, ENO2, ENTPD6, ENTREP3, ENY2, EOMES,
EP400, EPCIP-AS1, EPN1, ERBIN, ERCC3, ERCC6L2-AS1, ERI1, ERLIN1, ERMARD, ERP44, ERVK13-1, ETF1, ETNK1, ETS2, ETV3, EVA1B, EXD3, EXO1, EXOC1, EXOC4, EXOSC1, EXOSC10, EXOSC2, EXOSC3, EXOSC9,
EXT2, FAAH2, FABP5P3, FAF1, FAF2, FAM110A, FAM117A, FAM120B, FAM120C, FAM13B, FAM167A, FAM174A, FAM185A, FAM199X, FAM20B, FAM24B, FAM24B-CUZD1, FAM66B, FAM86C1P, FAM8A1, FAM91A1, FAN1, FANCC, FASTKD4, FBXL3,
FBXL9P, FBXO24, FBXO30, FBXO34, FBXO38, FBXW11, FBXW2, FBXW8, FEM1B, FEN1, FGD2, FGFR1OP2, FHAD1, FHIP2B, FIGNL1, FILIP1, FIP1L1, FLI1, FLJ33065, FLJ41484, FMC1, FNBP4, FOS, FOSB, FOSL1,
FOXJ3, FOXK1, FRA10AC1, FRG1, FRMD6-AS1, FRMD8, FRS2, FSBP, FUCA1, FUT4, FYRD1, FZD3, G6PC3, GABPA, GADD45B, GADD45GIP1, GALNT4, GAPDH, GAPVD1, GARS1, GAS2L3, GATAD1, GATD1, GATD3, GBP3,
GBP4, GDAP2, GDPD5, GET1, GFI1, GFPT1, GGH, GHRL, GINS3, GIT2, GLB1L, GLG1, GLI4, GLRX3, GLT8D1, GMCL1, GMFG, GMPPA, GNA13, GNA15, GNB1, GNB2, GNG3, GNL3, GNPTAB,
GOLGA5, GOLGA8B, GOLGB1, GOLT1B, GON4L, GORASP1, GOSR1, GOT2, GPALPP1, GPAM, GPAT4, GPN3, GPR55, GRWD1, GSS, GSTCD, GSTM4, GSTZ1, GTF2H1, GTF3C6, GTPBP10, GUCY1B1, H2BC18, H2BC26, H2BC5,
H2BC8, H4C12, H4C8, HACL2, HADHA, HADHB, HARS1, HARS2, HAUS7, HAUS8, HAX1, HCG11, HDAC1, HDAC3, HDIP1, HEATR1, HEATR5A, HECTD1, HELQ, HERC1, HERC3, HEXA, HEXA-AS1, HIBADH, HIBCH,
HIC1, HIGD2A, HIGD2B, HINT2, HIVEP1, HJURP, HM13, HMGCR, HMGN2, HMSD, HNF1B, HNRNPA1L2, HNRNPUL2, HNRNPUL2-BSCL2, HPS6, HSCB, HSD17B10, HSDL1, HSPA14, HSPBAP1, HSPH1, HTR7, HTT, HUS1, IAH1,
IARS1, IBA57, ICAM1, ICMT, IFI16, IFI30, IFITM1, IFRD2, IFT38, IFT56, IFT70A, IGBP1, IGFLR1, IK, IL12RB1, IL12RB2, IL1RAP, IL23A, IL23R, IL6ST, ILRUN, IMPA1, INAVA, INKA1, INO80,
INPP5B, INPP5K, INSR, INSYN2B, INTS1, INTS12, IPO13, IPO4, IPPK, IQCC, IQCE, IQCH, IQGAP2, IRAG1-AS1, IRAK3, ISG15, IST1, ITGA1, ITPA, JAK3, JARID2, JHY, JKAMP, JMJD1C, JMY,
KAT7, KAT8, KATNA1, KBTBD4, KCNAB2, KCND2, KCTD5, KDM1A, KDM4C, KDM4D, KEAP1, KHDC4, KIAA1143, KIAA1191, KICS2, KIF11, KIF14, KIF15, KIF16B, KIF18B, KIF20A, KIF22, KIF23, KIF2C, KIF9,
KIFAP3, KLC2, KLF16, KLF2, KLHDC1, KLHL11, KLHL17, KLHL18, KLHL20, KLHL23, KLHL24, KLHL26, KLHL6, KLHL7, KMT5B, KPNA1, KPNA4, KPNA6, KPTN, L2HGDH, LAMC1, LAMP1, LAMTOR2, LARS2, LATS2,
LDAH, LEO1, LEPROTL1, LETM1, LETM2, LGALS1, LIG1, LILRB1, LIN7B, LIN7C, LINC00336, LINC00426, LINC00526, LINC01465, LINC01547, LINS1, LIPT1, LIX1L, LMLN, LMNB2, LOC100129961, LOC100130451, LOC100130581, LOC100130691, LOC100130992,
LOC100132111, LOC100132891, LOC100133612, LOC100134229, LOC100134713, LOC100271836, LOC100272217, LOC100288842, LOC100288846, LOC100289361, LOC100289495, LOC100306951, LOC100505549, LOC100505678, LOC100505681, LOC100505746, LOC100505826, LOC100505894, LOC100506233, LOC100506428, LOC100506844, LOC100507053, LOC100507240, LOC100507246, LOC100507373,
LOC100507466, LOC113230, LOC144481, LOC147804, LOC150776, LOC155060, LOC253039, LOC255512, LOC284385, LOC285540, LOC285626, LOC339803, LOC387723, LOC388906, LOC399815, LOC400604, LOC401431, LOC439949, LOC439994, LOC441242, LOC442421, LOC641298, LOC643770, LOC646851, LOC646903,
LOC730091, LONP2, LOXL3, LRBA, LRPPRC, LRRC1, LRRC49, LRRC8A, LRRC8B, LSM4, LSR, LTAP1, LTN1, LTO1, LTV1, LUZP1, LXN, LY9, LYL1, LYRM9, LYSMD1, MAD2L1, MALSU1, MAN2B1, MAN2B2,
MANF, MAP1LC3B2, MAP2K2, MAP3K11, MAP3K14, MAP4, MARCHF5, MARCKS, MARF1, MARS2, MASTL, MAU2, MAVS, MBOAT1, MBTPS2, MC1R, MCCC1, MCM3AP-AS1, MCM8, MCMBP, MCOLN1, MCRIP2, MCU, MCUB, MCUR1,
ME2, MEAF6, MECR, MED17, MED19, MED20, MED25, MED28, MED31, MED8, MEF2A, MELTF, MELTF-AS1, METAP1D, METAP2, METTL21A, METTL25, METTL5, METTL9, MFSD11, MGAT2, MGST3, MIDEAS, MIEN1, MIER3,
MIMS1, MINDY2, MIPEP, MIR148A, MIR152, MIR1539, MIR2110, MIR3184, MIR3190, MIR3613, MIR3655, MIR3917, MIR3928, MIR3939, MIR4273, MIR4434, MIR4453, MIR4453HG, MIR4469, MIR4521, MIR4651, MIR4665, MIR574, MIR611, MIR636,
MIR762, MIR933, MIS18A, MISO1, MITD1, MKI67, MKRN1, MLEC, MLLT10P1, MLLT11, MLLT3, MMACHC, MMS22L, MNAT1, MNDA, MNX1-AS1, MOB3B, MOB3C, MOGS, MORC3, MORN1, MOSPD3, MPEG1, MPHOSPH10, MPI,
MPLKIP, MPPE1, MPST, MPZL1, MPZL3, MRM2, MRPL1, MRPL10, MRPL15, MRPL16, MRPL3, MRPL30, MRPL32, MRPL33, MRPL37, MRPL39, MRPL44, MRPL47, MRPL9, MRPS14, MRPS16, MRPS18C, MRPS2, MRPS21, MRPS26,
MRPS27, MRPS7, MRTO4, MSH2, MSL1, MSMO1, MTHFR, MTHFSD, MTMR14, MTO1, MTRFR, MUS81, MXI1, MYBL1, MYCBPAP, MYEF2, MYL12A, MYO19, MYO1G, MYORG, MZB1, MZT2B, N4BP2, NAA15, NAA25,
NABP1, NABP2, NACC1, NADK2, NANP, NAP1L1, NAPA, NAPG, NARS2, NAT10, NCAPD3, NCAPG, NCAPH, NCBP3, NCEH1, NCK1, NCKIPSD, NCSTN, NDE1, NDUFA1, NDUFA10, NDUFA12, NDUFA13, NDUFA2, NDUFA8,
NDUFAB1, NDUFAF1, NDUFAF4, NDUFAF6, NDUFB1, NDUFB10, NDUFB11, NDUFB7, NDUFB8, NDUFB9, NDUFS3, NDUFS8, NECAP1, NEIL3, NEK9, NELFA, NEMF, NEURL3, NFATC4, NFE2L3, NFKBIB, NFXL1, NIP7, NIPA1, NIPSNAP3B,
NISCH, NLE1, NME1, NMI, NMT1, NOC2L, NOCT, NOL10, NOL6, NOL8, NOL9, NONO, NOP10, NOP2, NOP56, NOSIP, NOTCH2NLA, NPLOC4, NPM3, NR1H2, NR2C2, NRDC, NRG2, NRIP1, NRM,
NSMCE2, NSMF, NSUN5, NT5C, NTHL1, NUDT1, NUDT17, NUDT21, NUDT5, NUDT6, NUDT9, NUF2, NUP133, NUP153, NUP160, NUP210, NUP35, NVL, OCLN, ODAD1, ODR4, OGFOD2, OLA1, ORC3, ORC5,
OSBPL8, OSGEP, OSR2, OST4, OSTC, OTUD7B, OXLD1, OXR1, OXTR, P2RY8, P4HA2, P4HTM, PA2G4, PABIR2, PAF1, PAFAH1B3, PALM3, PAN2, PANK4, PAPOLG, PAQR8, PARD6B, PARL, PARM1, PARP1,
PARP14, PARP16, PARP3, PBRM1, PCIF1, PCNA-AS1, PCNP, PCSK7, PCYT1A, PDAP1, PDCL, PDE4DIP, PDE7A, PDF, PDIA3, PDLIM2, PDP2, PDS5A, PDSS2, PDXDC1, PDXDC2P, PEF1, PET117, PEX11B, PEX12,
PEX3, PEX39, PEX5, PEX6, PFKL, PFN4, PGGT1B, PGM2, PGM3, PGPEP1, PGS1, PHB2, PHF21A, PHF6, PHYH, PI4KA, PIAS3, PIERCE1, PIGC, PIGP, PIK3IP1, PIMREG, PIP5K1A, PITPNA, PITPNB,
PKIG, PKN3, PLAA, PLBD2, PLCG1, PLCXD1, PLD6, PLEKHM2, PLK4, PLPP6, PLXNC1, PMM1, PMS2P1, PMS2P3, PNRC2, POC1A, POFUT1, POGLUT1, POLA1, POLA2, POLB, POLE4, POLG, POLH, POLR1E,
POLR1F, POLR1G, POLR1H, POLR2B, POLR2H, POLR2L, POLR3F, POMP, POMT2, POMZP3, PON2, POU2AF3, PPCS, PPFIA1, PPIE, PPIH, PPIL6, PPP1CB, PPP1R21, PPP1R3E, PPP1R3F, PPP1R8, PPP2CB, PPP2R3B, PPP2R5E,
PPP3R1, PPP6C, PPRC1, PPWD1, PRCC, PRDM10, PRDX2, PREB, PRELID3A, PREP, PRH1-PRR4, PRICKLE3, PRKN, PRMT3, PROCA1, PRPF38A, PRPF8, PRR12, PRTFDC1, PRXL2A, PSAP, PSIP1, PSMA2, PSMB10, PSMB7,
PSMC1, PSMC5, PSMD3, PSMD5, PSMD6, PSMD9, PSMG1, PSMG3, PSMG3-AS1, PSPH, PSTPIP2, PTCD1, PTCD3, PTGIR, PTOV1, PTPN13, PTPN18, PTPN22, PTPN6, PURA, PURPL, PXK, PYCR1, PYGO2, QPCTL,
QRSL1, R3HCC1L, RAB11B, RAB11FIP2, RAB27A, RAB39B, RABGAP1L, RABGEF1, RABGGTA, RAD18, RAD23A, RAD51AP1, RAD51D, RAD52, RAD9B, RANBP10, RANBP2, RANBP6, RANGRF, RAPGEF6, RARS2, RASA1, RBBP9, RBIS, RBM10,
RBM17, RBM18, RBM26, RBM28, RBM8A, RBSN, RCN1, RCOR1, RECQL, REL, RERG, RETSAT, REXO4, RFX7, RFXANK, RGL2, RGMB, RGS10, RGS5, RHOA, RHOT1, RHOV, RICTOR, RIMOC1, RIN3,
RINT1, RIOX1, RIPK3, RLF, RMC1, RMI2, RMND1, RMND5B, RND1, RNF10, RNF11, RNF113A, RNF141, RNF166, RNF185, RNF2, RNF207, RNF216, RNF216P1, RNF224, RNF43, RNF8, RP2, RP9P, RPAIN,
RPF2, RPIA, RPL18, RPL27, RPL36AL, RPL39, RPL7, RPL7L1, RPLP2, RPN2, RPP40, RPRD1B, RPS13, RPS15, RPS25, RPS26, RPS28, RPS5, RPS6KB2, RPS6KC1, RPTOR, RRBP1, RRM1, RRN3, RRP1,
RRP15, RRP7BP, RRP8, RRS1, RSF1, RSL1D1, RSPH3, RSRC2, RSRP1, RTCA, RTKN2, RTN4IP1, RTRAF, RUBCNL, RUFY2, RUSC2, RUSF1, RWDD1, RWDD2B, RWDD3, S100A4, S100A6, SAAL1, SACK1D, SACK1G,
SAFB, SAR1B, SARS2, SART1, SART3, SASH3, SBNO2, SC5D, SCFD1, SCIMP, SCNM1, SCRN1, SDF2, SDHAF1, SDR39U1, SEC22B, SEC23B, SEC61A1, SEC61B, SECISBP2, SELENOW, SEMA4C, SENP5, SENP7, SEPTIN11,
SEPTIN7P2, SEPTIN8, SERPINB9P1, SESTD1, SETD1B, SETD9, SETDB1, SF1, SF3A2, SFMBT1, SFT2D1, SFT2D2, SFXN5, SGO1, SGO2, SGSM3, SGTA, SH2B1, SH2D3A, SHMT1, SHQ1, SIGMAR1, SIK3, SIN3B, SIRT4,
SKA1, SKAP2, SKIDA1, SKP2, SLAIN1, SLBP, SLC12A4, SLC12A7, SLC12A9, SLC16A3, SLC17A5, SLC19A1, SLC19A2, SLC1A5, SLC20A2, SLC25A15, SLC25A16, SLC25A30, SLC25A38, SLC25A43, SLC25A46, SLC25A53, SLC25A6, SLC26A6, SLC30A1,
SLC30A6, SLC30A9, SLC35E2B, SLC35F2, SLC41A1, SLC43A2, SLC49A4, SLC4A2, SLC50A1, SLC52A2, SLC60A2, SLC68A1, SLC6A20, SLC6A6, SLC9B1, SLC9D1, SLF2, SLFN11, SLIRP, SMAD2, SMAD5, SMC3, SMDT1, SMG5, SMIM12,
SMIM13, SMIM26, SMU1, SMUG1, SMURF2, SMYD2, SMYD5, SNAPC1, SNAPC3, SNAPC5, SND1, SNORA3A, SNORA50C, SNORA57, SNORA9, SNORD110, SNORD17, SNORD25, SNORD49B, SNORD58B, SNRPA1, SNRPE, SNX11, SNX13, SNX16,
SNX19, SNX3, SNX32, SNX9, SOD1, SOD2, SOX9, SP1, SP3, SPART-AS1, SPAST, SPATS2, SPC24, SPCS2, SPDYA, SPG11, SPG21, SPIB, SPRY4, SPRYD4, SPRYD7, SPTLC1, SREBF2, SREK1IP1, SRFBP1,
SRP14, SRPK1, SRR, SRXN1, SS18, SSBP1, SSBP2, SSBP4, SSH2, SSNA1, SSR3, ST20, ST3GAL3, STAG3L4, STAM, STARD3, STARD5, STAT3, STAT5A, STEAP1, STEEP1, STIL, STK11, STK38, STK4,
STRIP2, STT3B, STX16, STX16-NPEPL1, STXBP2, STXBP3, STXBP4, STYK1, SUCO, SULF2, SUMF1, SUMF2, SUOX, SURF6, SUSD3, SYS1-DBNDD2, SYVN1, TACO1, TAF1A, TAF9B, TAFAZZIN, TAGAP, TAMM41, TANGO2, TANK,
TARS2, TASP1, TATDN1, TBC1D10C, TBC1D13, TBC1D14, TBC1D31, TBC1D9B, TBCD, TBCEL, TBCK, TCEA1, TCEAL1, TCEANC, TCF25, TCP1, TCTA, TCTN3, TDG, TEP1, TERF2, TES, TESC, TESPA1, TET2,
TGOLN2, TGS1, THADA, THAP2, THAP7, THEM6, THOC2, THOC5, THRAP3, THSD1P1, THYN1, TIA1, TICAM1, TICRR, TIMM10, TIMM17A, TIMM29, TIMM44, TINF2, TK1, TKFC, TLE3, TLL2, TLR6, TM7SF3,
TM9SF2, TM9SF3, TMA16, TMA7, TMCO6, TMED1, TMED7, TMED7-TICAM2, TMEM101, TMEM102, TMEM11, TMEM117, TMEM128, TMEM134, TMEM138, TMEM14C, TMEM156, TMEM161B, TMEM167B, TMEM170A, TMEM18, TMEM198, TMEM219, TMEM230, TMEM234,
TMEM245, TMEM258, TMEM267, TMEM268, TMEM273, TMEM33, TMEM35B, TMEM60, TMEM65, TMEM67, TMEM79, TMEM87A, TMOD3, TMTC3, TMTC4, TNPO1, TNS2, TOMM20L, TOMM22, TOMM7, TOP3A, TOP3B, TOR1AIP2, TOX4, TP53BP1,
TP53I13, TP53INP2, TPGS2, TPP2, TPRA1, TPRKB, TPRN, TPST1, TRADD, TRAK2, TRAPPC14, TRAPPC2, TRAPPC8, TRIM33, TRIM4, TRIM8, TRIP4, TRMT10C, TRMT13, TRMT2B, TRMT61A, TRPC3, TSC2, TSC22D2, TSC22D4,
TSEN15, TSG101, TSNAX, TSNAX-DISC1, TSPYL2, TSPYL4, TSTD1, TTC21A, TTC3, TTC31, TTF1, TTI1, TUBB4B, TUBG2, TUFM, TUSC2, TUT1, TVP23B, TWF1, TXLNA, TXLNG, TXN, TXN2, TYW2, U2AF1L4,
UAP1L1, UBA1, UBA2, UBA7, UBAC1, UBAC2, UBALD1, UBAP2, UBE2D1, UBE2E1, UBE2E3, UBE2G2, UBE2Z, UBE3C, UBE4A, UBE4B, UBFD1, UBQLN2, UBXN1, UBXN2B, UBXN8, UCHL1, UMODL1, UMPS, UNC79,
UNC93B1, UPRT, UQCC2, UQCC5, UQCRC2, URB2, URGCP-MRPS24, URM1, UROD, UROS, USF3, USP11, USP30, USP8, UTP23, UTP6, UVSSA, VAC14, VAMP1, VAV2, VCF1, VCPKMT, VIRMA, VMA12, VPS13B,
VPS13D, VPS33A, VPS33B, VPS37B, VPS37D, VPS41, VPS9D1, VRK2, VSIR, VTI1B, WARS1, WASF2, WASHC2A, WASHC2C, WASHC5, WDFY1, WDR24, WDR26, WDR3, WDR48, WDR53, WDR54, WDR73, WDR75, WDR83,
WDR83OS, WNT10A, WRAP73, WWTR1-AS1, XAB2, XPO7, XPOT, XRCC2, XRRA1, XTBD1, XYLB, YAF2, YIPF2, YJU2, YTHDC2, YTHDF1, YWHAQ, ZBED1, ZBED3, ZBED5, ZBED8L, ZBTB2, ZBTB4, ZBTB43, ZBTB7A,
ZC3H18, ZC3HAV1L, ZCCHC4, ZCCHC8, ZDBF2, ZFAND1, ZFAT, ZFHX2, ZFP1, ZFP30, ZFPL1, ZKSCAN1, ZKSCAN7, ZMAT2, ZMPSTE24, ZMYM1, ZNF101, ZNF12, ZNF133, ZNF143, ZNF174, ZNF175, ZNF180, ZNF182, ZNF211,
ZNF212, ZNF217, ZNF225, ZNF226, ZNF227, ZNF23, ZNF230, ZNF239, ZNF251, ZNF266, ZNF271P, ZNF276, ZNF292, ZNF329, ZNF33B, ZNF346, ZNF354B, ZNF362, ZNF37A, ZNF37BP, ZNF382, ZNF408, ZNF414, ZNF436-AS1, ZNF440,
ZNF442, ZNF45, ZNF460, ZNF484, ZNF510, ZNF513, ZNF528, ZNF529, ZNF554, ZNF565, ZNF575, ZNF584, ZNF586, ZNF593, ZNF611, ZNF614, ZNF623, ZNF625, ZNF625-ZNF20, ZNF629, ZNF653, ZNF655, ZNF689, ZNF700, ZNF749,
ZNF764, ZNF767P, ZNF775, ZNF776, ZNF780B, ZNF786, ZNF789, ZNF792, ZNF8, ZNF805, ZNF81, ZNF827, ZNF875, ZNF93, ZNHIT2, ZNHIT6, ZPR1, ZRSR2, ZSCAN12, ZSCAN16, ZSCAN2, ZSCAN30, ZSCAN31, ZSCAN9

Gene list: CHD1 GM12878 hg19
